# Armc1

Organism: Mus musculus
Source: miEAA, miRTarBase mature

microRNAs (3):
- mmu-miR-186-5p
- mmu-miR-452-3p
- mmu-miR-1191a
